X-linked dyserythropoietic anemia
Rattus norvegicus, Alliance of Genome Resources disease annotations

An anemia characterized by early-onset anemia and bone marrow erythroid hypoplasia with variable neutropenia that has material basis in hemizygous splice-site mutation in the GATA1 gene on chromosome Xp11.23. This mutaion impairs expression of the long isoform of GATA1 but expression of a short form is seen.

Identifier: DOID:0112156
Synonyms: XLANP; X-linked anemia with/without neutropenia and/or platelet abnormalities; X-linked anemia with or without neutropenia and/or platelet abnormalities; X-linked dyserythropoietic anemia with abnormal platelets and neutropenia
Parent terms: is a X-linked recessive disease; is a neutropenia; is a blood platelet disease; is a anemia
Evidence codes: IEA electronic annotation

Associated genes (1):
- Gata1 (GATA binding protein 1): implicated via orthology, IEA based on GATA1 (Hsa)
